Gene list: Megalocornea
Species: Homo sapiens
Database: Enrichr library Jensen DISEASES
Set type: genes associated with a disease
Resource: http://diseases.jensenlab.org/

Genes (13):
CAPN6 CHRDL1 COL4A6 DACH2 GPR143 KCNV2 LTBP2 OPTN PRPS1 SH3PXD2B TRIP13 TRPC5 TSEN54
